Organism: Xenopus laevis
Source: Alliance of Genome Resources disease annotations
Evidence codes: IEA electronic annotation

Associated genes (6):
- prl.S (prolactin, gene 1 S homeolog): implicated via orthology, IEA based on PRL (Hsa)
- oxtr.L (oxytocin receptor L homeolog): implicated via orthology, IEA based on OXTR (Hsa)
- prl.2.S (prolactin, gene 2 S homeolog): implicated via orthology, IEA based on PRL (Hsa)
- prl.2.L (prolactin, gene 2 L homeolog): implicated via orthology, IEA based on PRL (Hsa)
- prl.L (prolactin, gene 1 L homeolog): implicated via orthology, IEA based on PRL (Hsa)
- oxtr.S (oxytocin receptor S homeolog): implicated via orthology, IEA based on OXTR (Hsa)

Further genes annotated to more specific terms (11):
- drd4.S (dopamine receptor D4 S homeolog)
- comt.2.S (catechol-O-methyltransferase gene 2 S homeolog)
- maoa.S (monoamine oxidase A S homeolog)
- maoa.L (monoamine oxidase A L homeolog)
- slitrk1.L (SLIT and NTRK like family member 1 L homeolog)
- slitrk1.S (SLIT and NTRK like family member 1 S homeolog)
- comt.S (catechol-O-methyltransferase S homeolog)
- htr2a.L (5-hydroxytryptamine (serotonin) receptor 2A, G protein-coupled L homeolog)
- htr2a.S (5-hydroxytryptamine (serotonin) receptor 2A, G protein-coupled S homeolog)
- comt.L (catechol-O-methyltransferase L homeolog)
- drd4.L (dopamine receptor D4 L homeolog)

Disease: impulse control disorder
A disease of mental health that involves a failure to resist an impulsive act or behaviour that may be harmful to self or others.
Identifier: DOID:10937
Synonyms: disruptive, impulse control, and conduct disorders
Parent terms: is a disease of mental health
Child terms with annotated genes: trichotillomania (2); Brunner syndrome (2); pathological gambling (7); intermittent explosive disorder (3)
